constitutive heterochromatin formation
Xenopus tropicalis, Gene Ontology annotations

The compaction of chromatin into heterochromatin, a conformation that is refractory to transcription and in that involves the methylation of histone H3K9. Constitutive heterochromatin cannot be converted back to euchromatin, the transcriptionally-active conformation.

Identifier: GO:0140719
Synonyms: constitutive heterochromatin assembly
Parent terms: is a heterochromatin formation
Child terms with annotated genes: DNA methylation-dependent constitutive heterochromatin formation (6); pericentric heterochromatin formation (2); subtelomeric heterochromatin formation (3); transposable element silencing by heterochromatin formation (3)
Aspect: biological process
Evidence codes: IBA biological aspect of ancestor; IEA electronic annotation

Genes annotated directly (3):
- mphosph8 (M-phase phosphoprotein 8): involved in, IBA
- ankfy1 (ankyrin repeat and FYVE domain containing 1): involved in, IBA
- atrx (ATRX chromatin remodeler): acts upstream of or within, IEA

Further genes annotated to more specific terms (10):
- mbd3 (methyl-CpG binding domain protein 3)
- suv39h2 (suppressor of variegation 3-9 homolog 2)
- hells (helicase, lymphoid specific)
- setdb1 (SET domain bifurcated 1)
- tdrd5 (tudor domain containing 5)
- sirt1 (sirtuin 1)
- piwil2 (piwi-like RNA-mediated gene silencing 2)
- dot1l (DOT1-like histone H3K79 methyltransferase)
- mbd2 (methyl-CpG binding domain protein 2)
- hat1 (histone acetyltransferase 1)
